Organism: Homo sapiens
Source: Human Phenotype Ontology gene annotations

Genes with this phenotype in their diseases (2):
- NSD1 (nuclear receptor binding SET domain protein 1): Sotos syndrome (OMIM:117550, 2/8)
- ELMO2 (engulfment and cell motility 2): primary intraosseous venous malformation (OMIM:606893, 8/8)

Phenotype: Ectopic tooth eruption
A condition in which the permanent teeth, because of deficiency of growth in the jaw or segment of jaw, assume a path of eruption that intercepts a primary tooth, causes its premature loss and produces a consequent malposition of the permanent tooth.
Identifier: HP:4000093
Parent terms: is a Abnormality of dental eruption
